# deoxyribonucleoside triphosphate catabolic process

Organism: Canis lupus familiaris
Source: Gene Ontology annotations
Aspect: biological process
Evidence codes: IEA electronic annotation

The chemical reactions and pathways resulting in the breakdown of a deoxyribonucleoside triphosphate, a compound consisting of a nucleobase linked to a deoxyribose sugar esterified with triphosphate on the sugar.

Genes annotated directly (1):
- ITPA (inosine triphosphatase): involved in, IEA

Further genes annotated to more specific terms (6):
- A0A8I3RXP1
- SAMHD1 (SAM and HD domain containing deoxynucleoside triphosphate triphosphohydrolase 1)
- DUT (deoxyuridine triphosphatase)
- A0A8I3PG32
- NUDT15 (nudix hydrolase 15)
- DCTPP1 (dCTP pyrophosphatase 1)

Identifier: GO:0009204
Synonyms: deoxyribonucleoside triphosphate breakdown; deoxyribonucleoside triphosphate catabolism; deoxyribonucleoside triphosphate degradation
Parent terms: is a nucleotide catabolic process; is a deoxyribonucleoside triphosphate metabolic process; is a deoxyribose phosphate catabolic process
Child terms with annotated genes: dGTP catabolic process (2); dCTP catabolic process (3); dATP catabolic process (1); dUTP catabolic process (1)
